COMPARTMENTS Curated Protein Localization Evidence Scores
Organism: Homo sapiens
Source: Harmonizome
protein subcellular localization evidence scores by manual literature curation

## protein c inhibitor-klk3 complex
A heterodimeric protein complex that contains protein C inhibitor (SERPINA5) and prostate-specific antigen (KLK3); formation of the complex inhibits the serine protease activity of prostate-specific antigen. (Gene Ontology, GO_0036029)
Genes: SERPINA5

## cohesin core heterodimer
The core heterodimer of a cohesin complex; a structure required for sister chromatid cohesion in eukaryotes. (Gene Ontology, GO_0008280)
Genes: SMC1A, SMC3

## mitochondrial degradosome
A mitochondrial protein complex with 3' to 5' exoribonuclease activity that participates in intron-independent turnover and processing of mitochondrial transcripts. In humans, the mitochondrial degradosome is a pentameric complex, and in yeast it exists as a heterodimer. (Gene Ontology, GO_0045025)
Genes: SUPV3L1, PNPT1

## smooth endoplasmic reticulum part
Any constituent part of the smooth endoplasmic reticulum (also called smooth ER, or SER). (Gene Ontology, GO_0097425)
Genes: HSD3B1, HSD3B2, STX17, TTYH1

## nucleocytoplasmic shuttling complex
Any complex that acts to move proteins or RNAs into or out of the nucleus through nuclear pores. (Gene Ontology, GO_0031074)
Genes: NUP62, MYBBP1A

## rough endoplasmic reticulum lumen
The volume enclosed by the membranes of the rough endoplasmic reticulum. (Gene Ontology, GO_0048237)
Genes: RESP18, LRPAP1

## germinal vesicle
The enlarged, fluid filled nucleus of a primary oocyte, the development of which is suspended in prophase I of the first meiotic division between embryohood and sexual maturity. (Gene Ontology, GO_0042585)
Genes: MARCKS, AURKA, NCAPD3

## er-mitochondrion membrane contact site
A zone of apposition between endoplasmic-reticulum and mitochondrial membranes, structured by bridging complexes. These contact sites are thought to facilitate inter-organelle calcium and phospholipid exchange. (Gene Ontology, GO_0044233)
Genes: CANX, TOMM20, ZFYVE1, ACSL4, STX17

## serine c-palmitoyltransferase complex
An enzyme complex that catalyzes the transfer of a palmitoyl on to serine, forming 3-dehydro-D-sphinganine. (Gene Ontology, GO_0017059)
Genes: SPTLC2, SPTLC3, SPTLC1, ORMDL3, SPTSSA, SPTSSB

## short-chain collagen trimer
Any collagen trimer that does not form fibrils and that is relatively short compared to the collagen trimers that do form fibrils. (Gene Ontology, GO_0005598)
Genes: COL8A1

## meprin a complex
A protein complex that is located in the cell membrane, and is involved in the metabolism of peptides, including neuropeptides. The complex has metalloendopeptidase activity that catalyzes the hydrolysis of protein and peptide substrates, preferentially on carboxyl side of hydrophobic residues. (Gene Ontology, GO_0017090)
Genes: MEP1A

## actin cap
Polarized accumulation of cytoskeletal proteins (including F-actin) and regulatory proteins in a cell. An example of this is the actin cap found in Saccharomyces cerevisiae. (Gene Ontology, GO_0030478)
Genes: ACTR2, CALD1, WASL

## positive transcription elongation factor complex b
A transcription elongation factor complex that facilitates the transition from abortive to productive elongation by phosphorylating the CTD domain of the large subunit of DNA-directed RNA polymerase II, holoenzyme. Contains cyclin T and a cyclin-dependent protein kinase catalytic subunit. (Gene Ontology, GO_0008024)
Genes: CDK9, CCNT1, BRD4

## extrinsic component of golgi membrane
The component of a Golgi membrane consisting of gene products and protein complexes that are loosely bound to one of its surfaces, but not integrated into the hydrophobic region. (Gene Ontology, GO_0090498)
Genes: HID1, GOLGA3

## intracellular canaliculus
An apical plasma membrane part that forms a narrow enfolded luminal membrane channel, lined with numerous microvilli, that appears to extend into the cytoplasm of the cell. A specialized network of intracellular canaliculi is a characteristic feature of parietal cells of the gastric mucosa in vertebrates. (Gene Ontology, GO_0046691)
Genes: KCNA5, AQP8, MIP

## dna replication factor c complex
A complex of five polypeptides in eukaryotes, and two in prokaryotes, that loads the DNA polymerase processivity factor proliferating cell nuclear antigen (PCNA) onto DNA, thereby permitting processive DNA synthesis catalyzed by DNA polymerase. (Gene Ontology, GO_0005663)
Genes: PCNA, RFC2, RFC5, RFC4, RFC1, RFC3

## trna-splicing ligase complex
A protein complex that catalyzes the ligation of cleaved pre-tRNAs by directly joining spliced tRNA halves to mature-sized tRNAs by incorporating the precursor-derived splice junction phosphate into the mature tRNA as a canonical 3',5'-phosphodiester. (Gene Ontology, GO_0072669)
Genes: TSLIG3B, TSLIG2, RTRAF, DDX1, TSLIG1, RTCB

## extrinsic component of endoplasmic reticulum membrane
The component of the endoplasmic reticulum membrane consisting of gene products and protein complexes that are loosely bound to one of its surfaces, but not integrated into the hydrophobic region. (Gene Ontology, GO_0042406)
Genes: TOR1A, PML

## synaptic cleft
The narrow gap that separates the presynaptic and postsynaptic membranes, into which neurotransmitter is released. (Gene Ontology, GO_0043083)
Genes: GRIN1, CDH8, PRSS12

## clathrin-sculpted glutamate transport vesicle
A clathrin-sculpted lipid bilayer membrane-enclosed vesicle after clathrin release and containing glutamate. (Gene Ontology, GO_0060199)
Genes: SLC17A7, SYT1, VAMP2, RAB3A

## condensin core heterodimer
The core heterodimer of a condensin complex, a multisubunit protein complex that plays a central role in chromosome condensation. (Gene Ontology, GO_0000797)
Genes: NCAPD2

## glutamyl-trna(gln) amidotransferase complex
A protein complex that possesses glutamyl-tRNA(Gln) amidotransferase activity, and therefore creates Gln-tRNA by amidating Glu-tRNA; usually composed of 3 subunits: A, B, and C. Note that the C subunit may not be required in all organisms. (Gene Ontology, GO_0030956)
Genes: GATB, GATC, QRSL1

## integrin alpha4-beta7 complex
An integrin complex that comprises one alpha4 subunit and one beta7 subunit. (Gene Ontology, GO_0034669)
Genes: ITGA4, ITGB7

## smad protein complex
A protein complex that consists of SMAD proteins; may be homomeric or heteromeric. (Gene Ontology, GO_0071141)
Genes: SMAD2, SMAD3, HMGA2, SMAD4

## intrinsic component of endosome membrane
The component of the endosome membrane consisting of the gene products that have some covalently attached part (e.g. peptide sequence or GPI anchor) which spans or is embedded in one or both leaflets of the membrane. (Gene Ontology, GO_0031302)
Genes: ECE1

## integrin alpha11-beta1 complex
An integrin complex that comprises one alpha11 subunit and one beta1 subunit. (Gene Ontology, GO_0034681)
Genes: ITGB1, ITGA11

## paraferritin complex
A cytoplasmic protein complex that contains integrin, mobilferrin and a flavin monooxygenase, is capable of reducing Fe(III) to Fe(II) utilizing NADPH, and is involved in iron transport. Fe(II) is required in the cell as the substrate for ferrochelatase in the synthesis of heme. (Gene Ontology, GO_0070826)
Genes: SLC11A2

## host cell viral assembly compartment
A membrane-bounded compartment that forms in the cytoplasm of the host cell, in which virus assembly takes place. (Gene Ontology, GO_0072517)
Genes: BICD1

## rna polymerase i transcription factor complex
A transcription factor complex that acts at promoters of genes transcribed by RNA polymerase I. (Gene Ontology, GO_0000120)
Genes: TAF1B, POLR1G, TAF1A

## muscle tendon junction
A cell-substrate junction found at the terminal anchorage site of skeletal muscle cells to tendons. (Gene Ontology, GO_0005927)
Genes: NRAP, ITGA7, CIB2, SMPX, NEURL2

